Organism: Homo sapiens
Source: ChEA3 tissue library, pancreas
Content: genes co-expressed with the factor in samples of this tissue

Co-expressed genes (300):
AGFG1, FRS2, RELCH, ZBTB21, TRAF6, FBXO30, BRAF, WAPL, MID2, LATS1, ZNF721, EFL1, CHIC1, FHIP2A, ZXDA, HIPK1, MARK1, CSNK1G1, SAMTOR, ARCN1, KLF11, YTHDF3, PTBP3, BHMT2, AFF4,
ZNF507, STAM2, ICE1, MED13, FOXJ3, SLC10A7, RNF111, RIMOC1, SYNJ1, ZKSCAN2, UBR3, RP11-573M3.3, MMAA, PDZD8, ZFR, FEM1C, MAPK8, SEC24D, BACH2, ATMIN, CPEB4, SOS2, SEC24A, PSME4, SUCO,
KDM4C, IPMK, LIG4, SIK3, KCNAB1, GPR75, CCDC6, ZNF398, ZNF41, GPRASP3, ATF6, CREB3L2, SPIRE1, AFF1, NAA30, TNKS2, EPC2, RAB21, TAB2, XPO4, AP1G1, MSL2, PRKCE, SOCS5, RAVER2,
OTUD4, ZBTB6, ELL2, STAM, SEC24B, CCDC158, ANKRD17, TMEM178B, ZRANB1, SMG7, ZNF678, RNF150, XPR1, RNF180, RP11-10G15.4, PCDHB4, ST7, KCND3, SRP72, VEZF1, AP3M1, TBC1D20, GPHN, SMCR8, PUM2,
PLPP6, ZNF197, UBE2D3, TTC21B, ZNF461, PTP4A1, EFCAB14, BMS1P17, PJA2, UTP3, RAPH1, USP34, OTULIN, RAB11FIP2, SNX4, GSK3B, APC, FAM120B, PITRM1, BRAP, CYLD, PPP4R4, CYB5D1, LPGAT1, FAM167A,
MAP4K5, FSD1L, MAP3K2, SPTY2D1, IDS, RP11-244H3.4, COPS2, PCDHA3, CUL3, ARHGEF12, STX12, CSDE1, WAC, CCNT1, TBK1, SEPTIN3, DICER1, ZC3H12C, BCOR, ZYG11B, WDFY3, HBS1L, PAFAH1B1, RNF141, CPEB3,
UBQLN1, CAPN7, LSM14A, ATF2, BPNT2, PTPN11, AKAP11, SCAF8, CSGALNACT2, FBXL3, CBLL1, TMED7-TICAM2, RNF38, SRRD, GGA2, ECPAS, USP38, DCAF10, RAPGEF6, ARMCX4, CIPC, FOXO1, SLC35F4, LONRF2, ABHD17B,
TRMO, PRKD3, TANC2, PRDM4, TP53BP2, WRN, WDR47, KCNIP1, RALGAPA1, MBNL2, GXYLT1, ENPP2, PIK3C2A, SLC15A4, KIAA1958, SSR1, PGR, NCKAP1, ZCCHC14, SEMA6D, UBQLN2, TMEM131, PDSS2, RMP64, PSMD6,
TRIB1, BTRC, BMAL1, KLHL15, PPP4R3A, GNA13, EAF1, SNX13, SPOPL, ZNF275, VPS54, CLOCK, ZBTB33, ABLIM1, ZHX1, MTMR9, UBE2J1, PDK3, BCL2L11, ATG2B, USP24, RAD17, PPM1AP1, MTND1P32, RAB22A,
USP13, ZNF473, RGS7, RLF, TNKS, TRAPPC13, KIF1B, SLC22A5, COG5, FBXO38, ZNF800, ZFP3, LRRC4, SP4, IL6ST, USP9X, FNIP1, MAP2, KLHDC10, FAXC, GTF3C4, MYNN, MARF1, PHF3, LYSMD3,
ARFGEF2, FMN2, EPG5, TRAPPC11, ZFP28, SEC63, BLTP3B, SNIP1, API5, ZBTB26, FOXJ2, MTMR7, KAT6A, MTMR6, ZNF280B, DDX1, TMEM167B, COBLL1, RICTOR, RC3H1, GNPDA2, SAMD8, HADHAP1, RPS6KA3, CHUK,
REPS1, KLHL42, PPP6C, UBL3, MFSD6, PALM2AKAP2, PRR14L, MYEF2, RHOQ, CCDC47, DYM, MTMR3, TLK2, NYAP2, UBR5, OPA1, EIF4E3, NR3C2, CNOT4, ACTR8, KIAA0232, TOX, DYRK1A, RANBP2, CACNB2

Transcription factor: ZXDB (zinc finger X-linked duplicated B)
